Organism: Rattus norvegicus
Source: Rat Genome Database disease ontology annotations
Evidence codes: IEP expression pattern

Genes annotated directly (1):
- Mir222 (microRNA 222): IEP PMID:23447020

Further genes annotated to more specific terms (58):
- Ptpn11 (protein tyrosine phosphatase, non-receptor type 11)
- Braf (B-Raf proto-oncogene, serine/threonine kinase)
- Lrp1b (LDL receptor related protein 1B)
- Sdha (succinate dehydrogenase complex flavoprotein subunit A)
- Ptch1 (patched 1)
- Tp73 (tumor protein p73)
- Ptprs (protein tyrosine phosphatase, receptor type, S)
- Dmd (dystrophin)
- Cad (carbamoyl-phosphate synthetase 2, aspartate transcarbamylase, and dihydroorotase)
- Cnr1 (cannabinoid receptor 1)
- Brca2 (BRCA2, DNA repair associated)
- Alk (ALK receptor tyrosine kinase)
- Tp53 (tumor protein p53)
- Slc22a18 (solute carrier family 22, member 18)
- Pax7 (paired box 7)
- Igf2 (insulin-like growth factor 2)
- Rest (RE1-silencing transcription factor)
- Myod1 (myogenic differentiation 1)
- Ptma (prothymosin alpha)
- Pms2 (PMS1 homolog 2, mismatch repair system component)
- Mtor (mechanistic target of rapamycin kinase)
- Bub1b (BUB1 mitotic checkpoint serine/threonine kinase B)
- Pik3ca (phosphatidylinositol-4,5-bisphosphate 3-kinase, catalytic subunit alpha)
- Pax3 (paired box 3)
- Ctnnb1 (catenin beta 1)
- Rbm10 (RNA binding motif protein 10)
- Vegfa (vascular endothelial growth factor A)
- Rras2 (RAS related 2)
- Map2k1 (mitogen activated protein kinase kinase 1)
- Sdhc (succinate dehydrogenase complex subunit C)
- Nras (NRAS proto-oncogene, GTPase)
- Angpt2 (angiopoietin 2)
- Raf1 (Raf-1 proto-oncogene, serine/threonine kinase)
- Sufu (SUFU negative regulator of hedgehog signaling)
- Msh6 (mutS homolog 6)
- Kras (KRAS proto-oncogene, GTPase)
- Rad21 (RAD21 cohesin complex component)
- Nf1 (neurofibromin 1)
- Ep300 (EP300 lysine acetyltransferase)
- Aspscr1 (ASPSCR1 tether for SLC2A4, UBX domain containing)
- Timm10 (translocase of inner mitochondrial membrane 10)
- Notch1 (notch receptor 1)
- Cdkn2a (cyclin-dependent kinase inhibitor 2A)
- Smarca4 (SWI/SNF related BAF chromatin remodeling complex subunit ATPase 4)
- Ctcf (CCCTC-binding factor)
- Fbxw7 (F-box and WD repeat domain containing 7)
- Foxo1 (forkhead box O1)
- Acvr1 (activin A receptor type 1)
- Cbl (Cbl proto-oncogene)
- Myc (MYC proto-oncogene, bHLH transcription factor)
- Yap1 (Yes1 associated transcriptional regulator)
- Fgfr4 (fibroblast growth factor receptor 4)
- Bcor (BCL6 co-repressor)
- Arid1a (AT-rich interaction domain 1A)
- Fgfr1 (Fibroblast growth factor receptor 1)
- Setd2 (SET domain containing 2, histone lysine methyltransferase)
- Dicer1 (dicer 1 ribonuclease III)
- Wwtr1 (WW domain containing transcription regulator 1)

Disease: skeletal muscle cancer
Identifier: DOID:4043
Synonyms: malignant tumor of skeletal muscle
Parent terms: is a skeletal muscle neoplasm; is a muscle cancer
Child terms with annotated genes: rhabdomyosarcoma (56); alveolar soft part sarcoma (2)
